Organism: Homo sapiens
Source: GTRD 20.06 (part 3 of 3)
Method: at least one ChIP-seq meta-cluster of the factor in the promoter, -1000 to +100 bp from the transcription start site

Bound genes, continued:
COA1, RPL32, AMFR, TSEN15, CREB3L2, TCAF2, PLCD3, RRAS2, DFFB, LRATD2, ARHGEF12, ICA1, AC125613.1, ENSG00000267110, SIX5, TPM1, ATP5F1B, AC023300.1, TMT1A, SMG7-AS1, MEF2C, LOC105374971, POLR3B, PCDHB14, AC087239.1,
DYSF, GON7, PRPF40B, ADCK5, ENSG00000279410, OR52H2P, HINT1, OLFML2B, JADE1, INSL6, PKMYT1, TAMM41, TFEB, RPSAP71, C10orf88, RPL37A, TSR2, RNY4P9, DIAPH1, TNFRSF11B, ENSG00000225510, USP2, SNHG26, ENSG00000145075, ENSG00000213644,
MYL5, ABCA17P, THOC3, UBP1, ZMYND11, IFT22, ENSG00000256826, RNU6-433P, ENSG00000272057, GOLT1A, ADGRL2, AL157834.1, STX1A, EGLN3, LTBP3, ENSG00000124593, SDCBP2, KATNIP, BCHE, RAB31, ADAMTSL2, TRGV7, PRPF19, SLC30A5, TMEM18-DT,
C10orf90, ANKRD44, ENSG00000229388, HADHA, REX1BD, PFKFB3-AS1, LOC105372244, MIR5689HG, LRIG2, FOXN2, METTL15, DDT, ENSG00000280537, LOC101927839, RAB33B, ENSG00000259228, AC118755.2, SPOCK1, CDK13, TRGV3, FOXA1, ELMO1, CDK4, OSGIN1, FAM66B,
PHF7, ZNF213-AS1, THBS1, KLF4, ENSG00000236035, LBR, TTLL7, NDST2, ENSG00000253172, HOXA5, ENSG00000259372, ENSG00000149557, ENSG00000249755, KLRK1, PCDHGA8, MAFA, AP005131.7, CDKN2B-AS1, LNCOC1, EGOT, VIM-AS1, BCR, PLEKHG4, XIST, LOC100128293,
AC024267.6, RGS10, RASSF8-AS1, GHRHR, PLCB2, DYRK3, LYSMD3, AC005789.1, GRAMD2B, RPP14, PLEKHA5, LMO1, ENSG00000232022, ENSG00000279983, CHAT, ENSG00000250762, AC145285.2, AFDN, ENSG00000280379, FNBP4, ALDH3B2, ITGA2B, MIR4421, ST6GALNAC2, IL6-AS1,
ENSG00000260420, FLI1, DNAAF9, UNC5CL, ENSG00000280359, PLP1, PITPNC1, AC018761.2, FOCAD, ADGRE2, DDX21, TMEM272, ENSG00000279708, RCVRN, SLC38A1, MYT1L, TRPM7, CLDN1, AC106799.1, KCNK7, ZNF680, AC020661.4, ENSG00000213904, CDK9, BNIP1,
NPM1P23, ENSG00000267598, CDH12, ENSG00000239523, OTUD1, AQP6, ABT1, ENSG00000225914, AC093799.1, PIK3R2, DROSHA, ERBIN, SPATA24, PIP5K1B, ISY1-RAB43, RHOF, MIR6075, TUBA4A, AC010761.5, ENSG00000260608, NECAB2, RASGRP3, C11orf68, MUTYH, ENSG00000257718,
MPP2, ENSG00000226822, LOC105274304, KLRC2, ANAPC16, ENSG00000231625, SEPTIN7P3, ZXDC, PANK2, ENSG00000260411, HCN3, ZNF528-AS1, ENSG00000225727, ADGRB2, DAPK2, DPAGT1, LOC101927661, ERFE, DISP1, ATXN7L2, ARHGAP21, PPP1R9A, NOS3, PXDNL, SGCE,
TRAV34, ARHGEF17, LGR6, SUB1, OSBPL10, GUSBP5, UST, ZNF143, TEX55, YTHDF2, AL451042.1, IGLV1-51, RNU6-117P, EIF4E3, RMDN3, SCTR-AS1, TAS1R1, ENSG00000235371, MED17, GAREM1, ENSG00000254010, RNA5SP158, LINC02547, IFT140, ENSG00000279877,
SOS1, MILIP, METTL21A, OR2B11, PWWP3A, SUSD2, WDR64, RPS2P7, BICD2, AC004054.1, CDC42SE1, CDS2, RIN1, GTF2IRD1, DHRS13, MELTF, RPL7AP4, PIGC, JAG1, PPM1F, TMEM201, LPCAT4, LINC03103, P4HA3, NRXN3,
MMP16, LOC124900886, ENSG00000269139, APOBEC3D, SLC16A3, CASP3, RNA5SP280, RGS14, ANGPT1, TMEM65, ENSG00000235021, ENOSF1, RNF214, IL15RA, ENSG00000271190, RN7SK, CEBPA-DT, GRIN2A, RPLP0P2, ENSG00000227907, CFAP46, DBIL5P, FAM193B, DISP3, VNN3P,
CXCR4, ATF4, AC026726.1, WNT7A, SNAI1, SEC31B, KSR1, WDR36, PCDHB11, IWS1, SAMD8, RHOT1, ENSG00000260233, AL133396.2, RBM28, RPL35AP37, TATDN3, EIF2S3, ENSG00000274154, DUSP1, NPY1R, ZNF746, DPF1, PCDHGA5, SEMA3D,
SEMA5B, ZNF282, LCN15, FANCI, TNNT1, AP000842.1, AC021087.4, SVIL, CAPN1-AS1, AC025437.4, IGHVIII-5-1, ENSG00000228839, ENSG00000278678, DDX10, PITX3, GATAD1, EXD1, INTS9, ZNF235, POMK, MAP3K5, THRA, CTSC, CXorf66, LINC02541,
RUNX2, PTPRF, IL1RAPL1, TGFBR3, FAM9B, BTG1, AC000035.1, PTP4A2, MIDEAS, TUBB8, CEP85, MTNAP1P1, NME1, ENSG00000271874, AC002470.1, TNFAIP3, AC020978.4, ADH5P3, GRAMD1A, AL136361.1, CCND1, RHOA, TYW2, FKBP8, FRA10AC1,
DGCR8, DYNC2I2, LEFTY1, LXN, ENSG00000279689, PPP1CA, UXS1, AL162595.2, FAM220A, IFIT1, LOC105369908, NOL12, KANTR, SLC43A2, GTF2IRD2B, PLCL2, BCL11B, ENSG00000250629, BICDL2, KRTAP5-14P, HIPK3, CABIN1, HVCN1, ENSG00000274381, BATF3,
PHKG1, PPP2R5A, PSMA1, YWHAG, MIF4GD-DT, IFI44L, SDE2, LOC107987282, TSPAN6, UBE3C, LARP7, TRAV30, ANAPC10, LMBR1, ZWINT, SNORD3P1, EYA3, ALDH8A1, KCTD4, RNU6-601P, MIR3912, TRIM47, PYGB, BEND6, RN7SL700P,
ADGRB3, MFSD11, MIR99AHG, SLC38A7, ZNF474-AS1, PYROXD1, SLC4A5, TMED3, TP53I3, RPL7P30, LINC02965, IGSF21, FBXO4, DDIT4-AS1, TRPC6P7, NOC3L, TNS2, ATXN7L3, KIAA0513, MRPS34, FAM209A, ADRA2A, HTR7P1, UBIAD1, CKS1B,
LENEP, LINC02236, FAM229B, ANXA5, HOXC5, UBAP1L, MOV10, ADAMTS7P4, ZNF713, SEC61G, PPT1, SLC38A2, ETNK1, CIT, PKD2, C1QL4, SLC39A13, COL16A1, ENSG00000215177, HEXB, AL162713.1, ENSG00000255872, NHLRC1, ENSG00000261067, LRIG1,
PRKAR2A, ENSG00000267396, AC009133.2, ROCK2, LAMA5, GORAB, ESPL1, TP53, PPP1R14B, DNPH1, TENT4A, RARS1, KMT2B, ENDOV, KIF22, RAB5IF, PPP5C, ENSG00000282501, CCDC81, C1QTNF1-AS1, OGDH, LZTR1, TTC39A, VPS36, THBS4-AS1,
TNFRSF14, SRRM1, PRRC2B, AC018716.1, NGDN, KIFC2, RAB11FIP5, MUCL1, ENSG00000237265, TRGV9, MT-ND1, ENSG00000236307, PPME1, KAT6B, RSPH3, AC008572.1, MBD3L1, LOXL2, ENSG00000277040, MEIG1, AC068672.1, METTL26, LATS2, KBTBD11-OT1, AC087392.5,
DUT, IRF9, ENSG00000263370, EXD3, ENSG00000244668, DGKZ, ALG1L9P, CFAP61, TAPT1, HSD11B1L, HGS, MAFG, ENSG00000225511, NDRG1, TRAV3, AC007601.2, TRBV13, ENSG00000230832, ENSG00000225746, RPL31P63, ENSG00000245552, CDKN2B, RMND5A, ENSG00000224086, RAB30,
KCP, CIC, ENSG00000214222, USP22, NCOA4, CNNM3, NPDC1, ENSG00000257254, USP7, PPIL4, PTPRE, DUSP10, FZD4, AL117378.2, TPM4, ARHGAP40, B3GALNT2, AC006974.1, HCG18, DYRK1A, LRRTM3, GID4, MTSS2, SLC22A5, NRG4,
ANKRD28, ATXN1, PCDHGB9P, BOLA3-DT, CDH4, KLHDC9, PIP5K1C, ENSG00000254363, DUSP16, IFI35, KDM5B, ENSG00000256861, USO1, COL5A1, LPGAT1, HPD, MICB, ADORA2A, TMEM234, VPS26A, TMOD1, CHIT1, AC118658.1, RGMB, IL13RA2,
MND1, PCDHB9, ENSG00000279066, IGLV1-40, P3H2, NTN4, SLC35B2, AC022784.3, ADGRG6, ATAD2B, PCGF3, BRI3BP, OR12D3, STAM2, LINC02273, MEF2C-AS1, NBPF1, PSG6, ELP1, SPRED2, AL807740.1, SMIM2-AS1, C12orf42, LOC284788, BCOR,
FARP1, ENSG00000265451, SAMD14, MYOM1, KCTD8, AC079305.1, FGGY, ANKRD31, AHCYL2, FBXW7, DDX11L5, ACOX2, GTF2E2, NEGR1, NDUFB5, ANKRD11, TCN1, ENSG00000268858, LSR, LINC02724, ADAMTS8, TRIP10, ELAC2, LRWD1, TMTC2,
LOC105375875, TINF2, IL34, ASCC1, LYPLAL1, LNX1, CCDC90B, TMEM105, PCDH1, VSIG1, SLC16A5, IL6R, RN7SKP12, LINC01162, SAPCD1, PARVB, UBE2V1P7, RP9, LOC124900275, CEP68, TAP2, UGT2B17, SLC30A1, PTRHD1, JARID2-AS1,
ENSG00000232098, LRRC71, USP31, CUEDC1, ENSG00000225979, AC008522.1, AP000944.1, RBBP5, MRPL11, RTL9, AL138760.1, PCDHB10, GVQW3, BAZ2A, LETM2, MPZL1, LINC01251, DIO2, MIR7977, HSD11B2, ADAM11, TMEM117, TRIB3, KPNA4, LINC00680,
GNAI3, ELK4, MECOM, ENSG00000260944, SFMBT2, CDC20, ARRDC2, PIP5KL1, SLIRP, PITPNM3, EIF3G, COMMD2, MBNL1, LRRC4C, SNRPE, AC132872.3, RNF166, SLC43A1, NLRP12, PHF3, KIF26A, SNX10-AS1, PCDH15, OS9, SATL1,
PXYLP1, DDX5, STX16, U2SURP, ENSG00000269476, NR6A1, AKAP8L, APP-DT, AC016700.3, NSG2, SESN1, LINC02366, ENSG00000213228, OAT, ACAD8, SIGIRR, ENSG00000231231, TMCO1, TFAP2A, LOC105369885, AP004609.1, SH2D6, PRKCE, ENSG00000257767, PPIAP63,
CCDC83, PSMC3IP, JUP, CCNB3, SMAD5, RNU6-1057P, SRP9, LRRC37A5P, CFAP74, KLHL7, LINC01902, ENSG00000251079, CUL5, G6PD, GSTA2, RNY4P24, LOC124903523, ENSG00000271849, PLK2, WDR89, UQCR11, ZNF747, ATP6V1G2-DDX39B, NSMCE4A, FOXL1,
DRD1, MED14, SCN1A, MYO1D, RBMS1, RAB26, TPGS1, COX6A1, LINC01781, MARCHF6, WDR37, GPR146, SCNN1A, FBXO34, ENSG00000225347, CRYGS, IL1RAPL2, ENSG00000227969, CDKL4, SLC6A15, KANSL1-AS1, CRABP2, SYTL3, ZFAND1, HDAC4-AS1,
LOC124900414, MYL6, CHRNA7, PMP22, AC019211.1, ENGASE, U2AF2, KHK, DTNA, EIF4ENIF1, SLC33A2, SLC38A2-AS1, PCDHGA10, TBX1, ENSG00000276718, SACK1D, WASL, TEX26-AS2, LOC124902888, SOX7-AS1, GREB1L-DT, GATB, TRIM65, SLC9A4, HOXA6,
PMPCB, ZC3H12D, ENSG00000228757, ZNF140, ENSG00000235090, SEMA6B, AL450267.1, ZNF213, ZFP36L1, RAC3, CTNND1, MIR7155, ENSG00000277324, ENSG00000228512, ENSG00000273179, VEZT, KCNH4, SCG2, RNU6-709P, NMNAT1, ZNF491, SSX2IP, RNU4-15P, GH1, CCN1,
ABHD14B, CD80, ENSG00000279135, LINC00664, CREG2, PSTPIP1, GATA3, AC106028.2, DBF4, LOC100505942, MARCHF9, PRSS30P, PPT2, TMC8, HSPA4L, EP400, TOR4A, TRMO, PPP3CA, ARL6IP1, TCF12, ENSG00000240777, LINC01550, HM13-IT1, MIR6507,
GPN2, ENSG00000270604, USP48, LOX, BDNF, PDZD9, TMC4, LRRC37A14P, NRDE2, ENSG00000253455, DHRS4-AS1, B3GNT7, CASC3, ENSG00000273049, SNX17, ENSG00000259130, ENSG00000279035, ACBD5, ENSG00000268061, AL021393.1, ZNF33A, DESI2, ENSG00000236352, RNF216P1, ENSG00000224465,
ENSG00000178734, PCYT2, RERGL, STOX1, TRGV5P, EIF2AK1, GPR107, ENSG00000247699, HDAC2, CT45A10, RPL23AP5, AC097381.3, RPL13AP21, MIR770, MIR138-1, PGLYRP2, IMP3, UCK1, RPL5, WDR83, MIR153-1, IGHV1-45, CLUL1, NCKAP1, MDP1,
PCNA, ENSG00000267595, LINC00240, CRLF2, ENSG00000269721, ABCC12, MARCHF3, INTS6, LOC105374524, KLHDC4, ARLNC1, CFD, ARL14EPL, RNU1-130P, KHNYN, RNU6-1177P, UROS, KIFAP3, KCTD15, TREX1, PRKCZ, KRT8, MRPS28, PELO-AS1, FXYD7,
MAST1, AC010335.1, HDAC7, DHX16, AC011374.1, SCN5A, SH3RF1, DDAH2, AC135166.1, TBX10, DAB1, ENSG00000232788, ENSG00000230866, FOXL2NB, LYST, AL499627.1, PIK3C2B, HAUS5, TRAPPC5, KLF7, LOC101927344, ENSG00000231547, TMC7, DENR, THEM5,
SLC26A6, SOCS3, ENSG00000253330, LINC01435, LRIG2-DT, NOTCH2P1, PRSS56, FHIP2A, YWHAE, RPRM, LINC01767, CTH, MORF4L2, MIR2113HG, PAXBP1, RPL5P11, HECW1, PDLIM1, ENSG00000248821, GRWD1, CACNG7, FBXO38, MLLT3, FZR1, AC022929.2,
ARB2A, ENSG00000278928, ENSG00000245958, URI1, DNAI7, ENSG00000261717, AP003396.3, MYH9, GTF2I, TMEM114, ANKRD33, SETD5, SP4, NRN1L, ENSG00000280400, ZFHX3, ENSG00000235308, ZNF277, MIR6781, YARS1, NEDD4L, FANCA, FLVCR2, TLCD3B, PDE3A,
FOCAD-AS1, AC099508.1, FCRL2, DOCK7, DKK1, PRPSAP1, ENSG00000257129, TRAV13-2, AC096745.2, ENSG00000238279, ENSG00000240524, LOC122455340, ENSG00000261522, ZDHHC7, SPG11, VPS4A, LOC391092, TACC2, PTDSS2, ACSM5, MYO3B-AS1, MAP7-AS1, GOT1-DT, AATF, MIR541,
ALOXE3, CALCP, FAM43A, LINC01919, MED12, ACTR3, CENPO, ENSG00000251604, COX10-DT, VPS45, DENND5B-AS1, CATSPER4, TMEM170A, ENSG00000249226, RBM12B, CCNJL, APMAP, PRKAB2, RPL36, DOC2A, YY1AP1, PIGO, ZNF460, ALKBH2, ASIC1,
DPP3, TRBV8-1, LRP10, FGFR1, CLCN2, TTI2, SLC24A1, PBX1, NCOA5, H1-4, INTS7, ENSG00000249679, VPS33A, AC007922.1, COBLL1, ENSG00000260174, ENSG00000278039, IGLV4-69, LIX1L-AS1, MET, LINC02749, AL357127.1, ENSG00000256594, IGHV1-3, SHANK2,
ENSG00000260702, ALDOA, TRG-AS1, ENSG00000227014, ZYX, ZNF639, AC125494.1, GIT1, PTP4A1P3, STK17A, CEACAM1, ENSG00000235072, AFF1, RHOBTB3, GIGYF2, SMARCD2, NAPA, MXD1, ENSG00000145391, HSD17B14, ENSG00000258668, PRMT2, ENSG00000233720, AC100778.1, HRH1,
CASC18, NDUFS2, ITIH4, ZNF778, CDH15, DPYSL2, PPARD, GBX2, RNF121, TNFRSF10C, SLC25A51, MIR3972, CD55, LIPC-AS1, ENSG00000277509, ACKR3, ENSG00000260338, TJAP1, ENSG00000275944, ZNF329, DNAH2, PCED1B, CYB561, LAMA4, TCAM1P,
CFAP410, CENPB, AURKAIP1, COXFA4L3, ENSG00000236318, MLF2, PCDHB12, RPS3P6, ENSG00000158169, ENSG00000253552, NCBP2, ZNF786, TXNDC15, ROR1, TRGV5, OLFM1, INPP5D, LOC101928796, RPS6P17, SPAG17, ABITRAM, IER2, AARS1, TNS3, C1S,
BMS1P1, BUD31, ABHD14A, ATP6V1G1P2, ENSG00000216523, MGST3, MAN2A1, ACAA1, AC009127.1, PPP1R21, FLJ33534, AC092807.3, IRAK2, INSR, SPRED1, MEGF8, MTSS1, ZFP62, BPTF, RPLP0P12, CSPP1, AC009720.1, ECI1, ST3GAL3, ACAD11,
DIP2B, TCF3, ANAPC2, ENSG00000259337, RN7SL153P, ENSG00000279259, AP000355.1, BLTP3A, RNU5A-8P, MYO15B, ENSG00000162840, DBT, C1R, DIDO1, ZNF892, ENSG00000236285, AC010336.1, MAFF, TRAV41, KALRN, RND3, ENSG00000236054, TAP1, FAR1, LOC101927708,
LOC101927413, MMS19, RTN4, SCRN2, SYNPR, SEZ6L, GALNT12, FOXP1, IL17D, RPS28, PHKA2, UGCG, MARK2P5, AC026780.2, NDUFS7, PTGES2, AC133919.1, ENSG00000186854, PBLD, AL139807.1, EXOC8, ENSG00000270685, ANKRD10, SYNJ1, ANKRD20A11P,
CDC37, ENSG00000237092, KCNJ11, LRRC28, CCDC24, ENSG00000233008, TBC1D9B, COMMD7, DCTN1, RNA5SP273, TTL, TRPC2, THEM6, TBL1XR1, RPS26, ITIH5, LINC02029, ENSG00000253882, ARMC5, ENSG00000259564, ZZZ3, SMAGP, ENSG00000267737, TRAV13-1, XXYLT1,
PFAS, TIMCC, UQCC1, ENSG00000177337, PPM1J, AC104695.4, PPP1R14D, AL080251.1, BAIAP2L1, LOC100289091, MBTPS1, HPS3, MIR6745, DPY19L1, ZFYVE9, PTPN3, ENSG00000279977, TANC2, VMO1, CORO6, PCBD2, TAF1C, TTC19, ARPC3, HIBCH,
TOPBP1, AC022884.1, AP002358.1, ETV6, SRXN1, PRKACB, ARHGAP26, NDRG4, ENSG00000279886, AC078929.1, HIP1R, ST3GAL5, CTR9, LINC03146, SCARNA11, RGS3, ENSG00000280302, MARCHF6-DT, CCBE1, RERG-AS1, IFRD1, WNT5A-AS1, MIR6815, KPTN, AC099550.1,
AQR, ZNF670-ZNF695, PPP3R1, PTK7, TRIM59, PPIB, BRD4, AC008667.3, NPAS1, RHOBTB1, ENSG00000220412, LOC124903436, NECTIN2, SERPINA7, GFI1B, IDUA, VN1R2, ADSS2, AC015802.4, ENSG00000280560, ENSG00000273004, SLC60A2-DT, SPTLC1, LINC01864, ZNF337-AS1,
EIF1B, TBPL1, MMACHC, SCN3B, ATP6V0D1, AC121338.2, BPHL, DNAAF3, AC078852.2, LOC124900554, BRPF3, ENSG00000260669, CACYBP, SLC41A3, RN7SL815P, PLA2G6, VTA1, ENSG00000243491, HOXA13, SCAF11, CEMIP2, ENSG00000204060, ENSG00000233860, CARD19, SEL1L3,
SSUH2, ENPP3, ANKRD13B, HSD3B7, PCCA, RNF213, CRIPT, FAR2P3, AC005972.3, AC110769.1, ENSG00000279161, FHIP1A-DT, EML2, ALG3, AC103564.1, ENSG00000233656, LRP6, KIF13A, ZNF783, GABARAP, SH3BP5, AC110769.2, DKKL1, ORC1, AL392089.1,
DDX55, RPGR, FBXO2, ENSG00000271857, UBR3, SMG7, PTPN18, ENSG00000269961, RNF123, A2M-AS1, MARCHF10, KRTCAP2, YTHDF3P1, LINC02002, AL589642.2, FUNDC1, FAT1, F12, RNU6-430P, ITPR1, LCDR, TFAM, CAPRIN2, RNY4, C1orf226,
AL353803.4, LINC01910, KIAA1191P1, TSPEAR, ARHGEF26-AS1, RMI2, USP36, PRDM8, CHTOP, GPRC5A, IGHV7-81, CAMSAP1, ENSG00000244573, ARAP1, GPR37L1, GSTA4, ENSG00000196295, MALSU1, ENSG00000261553, ODR4, TRBV29OR9-2, LINC01270, ENSG00000283224, FOXP2, ENSG00000229539,
SEC24B, SPATA41, TOE1, STXBP3, ENSG00000223503, MAP3K4-AS1, MIR5008, LAMTOR5-AS1, ZNF652, DOCK6, DDB2, CAPN1, RNA5SP456, MOV10L1, TATDN2, CREBBP, RNF138P2, NRTN, CD72, TAF2, DSCAML1, IMPDH2, ATMIN, TMEM267, ENSG00000230515,
AC244453.2, SNX10, ENSG00000269014, HOTAIR, JMJD6, ENSG00000212528, MAP4K3-DT, SPAG9, ENSG00000250910, CREB3L4, HUWE1, ENSG00000156273, ENSG00000233832, NANS, AC016722.3, WDR25, CC2D2A, OMA1, MIR642A, AC009806.1, CALB2, TDRD10, NUMA1, LINC03051, TIGD6,
ALAD, GGA3, SLC12A5, ATP6V0CP3, UBE2V1P4, TRAM1, PSME3, SEPTIN4-AS1, ENSG00000250914, FHDC1, AL136301.1, SYT4, CAPS2, LINC03050, LOC105371240, ENSG00000228236, SUFU, MARCOL, ENSG00000272710, LAMB1, ATG13, IGLV11-55, ZGRF1, WDR83OS, RHOC,
ENSG00000272205, MTERF1, KRTAP5-5, ENSG00000224886, NMT1, PLAC8, ENSG00000248652, HSPG2, TGM2, TSPAN17, ENSG00000223473, COPRS, NFIA, SELL, COL12A1, AC093620.1, ENSG00000267278, DECR2, ENSG00000237193, ENSG00000224032, SLC39A11, ENSG00000283528, ATP5MFP1, RNU7-194P, MPLKIP,
NF1, DLX3, SNORD59A, FRMD6-AS1, DHX8, LRRTM4, COX7A2L, ARHGDIB, MAP4K4, ENSG00000267059, ANKS6, BRSK1, AC007834.1, VN1R38P, PPM1H, RAD50, SPOCK2, BOLA3, RAB11A, MTCO1P5, LINC02944, ENSG00000250705, ZBTB38, RN7SL564P, ENSG00000251550,
ENSG00000229249, SLITRK6, TRIB2, ENSG00000257808, AL161772.1, USP44, MED24, AC004069.1, TPD52L1, AC012366.1, ENSG00000279962, ENSG00000257649, MTA1, LINC02015, TRBV14, ANKRD24, ST8SIA1, NIBAN3, CYB5R3, FST, ECT2, ENSG00000253966, RPL21P102, PALM, PIERCE1,
CLSTN3, PVT1, FXYD6, CCDC144A, TARS3, PSCA, CAPRIN1, SCO2, TSLIG3C, ENSG00000231920, SLC14A2, AC111152.2, AP5S1, TCTN1, GNAI2, LOC124901582, ACSL4, EPHB1, AJUBA, AL691482.3, KIRREL3, HOXB5, ENSG00000233825, RHOBTB2-AS1, API5,
FZD5, TNPO1, GLI1, SPIRE2, CENPS, TRBV5-1, LINC01108, P2RX5, APBA3, KAT2A, CXCL3, MIR22HG, ENSG00000254893, NDUFAB1, OTUB1, RASSF5, TRPC4, LOC100507562, ADGRG4, SEPTIN9, ENSG00000267471, CTBP1, AP001437.1, ZNF670, GNB5,
MSC-AS1, PICART1, INTS13, ENSG00000248861, AP1G2, ABCA2, RNU1-38P, SLC12A9, CCDC85A, DEAF1, MON1A, ENSG00000253290, OGA, SCAF8, AC008734.2, ENSG00000167774, PLAAT1, STK4, SYNJ2, KCNT1, ATXN7L3B, LINC02168, SATB2, BAX, KLF2-DT,
ATP2B1-AS1, SNX18, OTUD3, CEP120, IGLVV-66, DYNC1I2, MARCHF10-AS1, ENSG00000278977, ZNF34, LNCTAM34A, HM13, LSM4, CDR2, ENSG00000233108, TSPAN16, ENSG00000220378, TTC7A, STAG3L3, ARHGAP15, C12orf76, CITED4, CA1, UQCR10, CACHD1, ZBTB16,
SRF, FKBP3, AC010198.1, SBNO1, ATG12, KBTBD2, ENSG00000267760, BACC1, SMCP, ARMC6, FRS3, SSTR5-AS1, STAG2, MMP10, CCS, ASB5, TMEM120B, MYO7A, PNKP, ZNF251, ETFRF1, MMRN1, PHOSPHO1, SPINT2, CALR3,
ENSG00000261265, MOB3A, SLC36A3, PRMT5, CCDC110, MRPS16, DEK, FBXO15, TP53I11, RASSF4, S100A1, SEPTIN11, ODAD4, ZNF273, RBMS3-AS3, LOC100506474, RNU7-95P, DEFB121, OSGEPL1, KCNIP2, ENSG00000247570, TTLL3, TLE4, CALM1, NEURL4,
AC244517.11, Z95114.4, MT-RNR1, ROM1, H1-9P, SBF1, MAZ, PCDHGA3, CHD9, SOX2-OT, NCKIPSD, ANXA2R, TRPV2, DNAAF1, CHP1, PSEN2, AC074286.1, STX10, DDX6, IL6, ARHGAP12, CRHR1, SDHB, EIF2S1, PPP1R3E,
ATG2A, ZNF217, AC104411.1, TSHR, PGLYRP4, SLC25A23, ENSG00000259288, SCN3A, AL034548.1, MIR4794, ATOSB, ENSG00000271500, ENSG00000260498, NOTUM, TM2D3, B2M, MBP, ENSG00000253771, CEP162, TNFRSF19, SGO2, ZNF462, TCF7, GRM2, SDHC,
RAB3D, LACTB2-AS1, CASD1, ENSG00000253821, AL137071.1, ENSG00000251516, RNU6-771P, TRPC4AP, HID1, RARA, STARD13-AS, RPS23P5, TBC1D3P7, DTX1, AC108134.3, RAPGEF1, ENSG00000237980, IKBKB-DT, TRIM24, LMNTD1, PCP4, STK24, CAMK2B, ESRP2, AC022706.1,
RPL39L, EEF2, GARS1, METAP1, ENSG00000253445, SUN2, PER2, ENSG00000233352, ENSG00000274562, AKAP7, AC009961.1, ELP5, PTPN14, STAG1, ENSG00000238221, LHX1, HECTD4, CSDE1, CLPTM1, ODF2L, ENSG00000250634, ENSG00000279498, ENSG00000264435, RN7SKP152, ENSG00000145979,
PRELID3BP5, PSMD2, PTPRK, GRIN2C, CPEB2, TP53BP1, VTRNA1-3, ENSG00000260213, MT-ND4L, TNNT2, ENSG00000274717, ENSG00000237557, TEAD2, TTC21B, ZMIZ1, PGPEP1, TMEM51, PRKCH, FAM241B, SIAH1, LOC105374308, PPP6C, ENSG00000274823, SPEF1, AC128709.3,
NIBAN2, N4BP2, SYNGAP1, SLC16A1, AC011005.4, CFLAR-AS1, CA11, BNC2, GDF9, EPO, ENSG00000226962, LOC101927468, PTPRD, KCNK1, SYT17, AC018638.7, RTN4RL1, LOC729732, AC004771.4, TTLL1, LINC00229, ASS1, PPFIBP2, ANKRD6, ADPGK,
STAG1-DT, ZNF442, RNU6-288P, NEK2-DT, LPCAT3, FBXL20, AC007223.1, NXN, ROPN1L, IGBP1, MYO1A, LINC01011, MAN2A2, ANXA4, GRIFIN, ENSG00000243022, UTP3, STAT2, CCDC88B, ENSG00000228624, TMEM232, ENSG00000257433, ENSG00000271495, PDE2A, MIR6124,
MICALL2, ZNF503-AS2, IGDCC4, ENSG00000231150, INKA1, UBE2F, WAC, SAT1, GDF5, MT2A, ITGA9, TAB1, EMC1, PNLIPRP1, ENSG00000216621, SAPCD2P2, ANTKMT, DYNLT2B, MAP7, ENSG00000182621, PATZ1, AP4E1, AC025165.5, ELF2, PCDHA3,
ENSG00000237453, KATNB1, SYNM, ERLIN2, HEG1, MROH5, ZNF692, AP003031.1, ENSG00000238166, ZFYVE1, DAB2, IL6ST, THAP12, ANKRD1, DYRK4, NAA60, HIPK1, DACT3, FAM174A-DT, H2AZ2-DT, ARSA, UPF1, SEMA4C, CFAP68, LOC124905119,
KMO, ADRA2B, UBE2Q1, PLEKHA8P1, H3P9, OR1X5P, KCNQ2, RHCE, ZNF25, ENSG00000231933, UGP2, ENSG00000260342, PDF, YIPF6, LINC01159, SNAPC4, ZBTB35, ENSG00000279174, ENSG00000280890, CELF2-AS2, PEG13, ALDH3A2, NAE1, RNF43, RFPL2,
NFKBIL1, CGGBP1, NF2, POLR1F, AC004584.1, RRP9, REXO1, FRMD4A, LINC00937

Factor: PMEPA1 (prostate transmembrane protein, androgen induced 1)
